Organism: Homo sapiens
Source: Enrichr library PheWeb 2019
Set type: genes mapped to variants associated with a trait
Resource: http://pheweb.sph.umich.edu/

Genes (36):
- STARD13 (StAR related lipid transfer domain containing 13)
- HMGN5 (high mobility group nucleosome binding domain 5)
- ZNF608 (zinc finger protein 608)
- TENT5D (terminal nucleotidyltransferase 5D)
- UNC13C (unc-13 homolog C)
- TRAPPC9 (trafficking protein particle complex subunit 9)
- GRHPR (glyoxylate and hydroxypyruvate reductase)
- EPS15L1 (epidermal growth factor receptor pathway substrate 15 like 1)
- RAPGEF5 (Rap guanine nucleotide exchange factor 5)
- ZNF23 (zinc finger protein 23)
- ADGRF5 (adhesion G protein-coupled receptor F5)
- FHIT (fragile histidine triad diadenosine triphosphatase)
- SLC52A1 (solute carrier family 52 member 1)
- CCDC71L (coiled-coil domain containing 71 like)
- AHR (aryl hydrocarbon receptor)
- LINC02902 (long independently transcribed non-coding RNA 2902)
- EPDR1 (ependymin related 1)
- SPIDR (scaffold protein involved in DNA repair)
- C19orf44 (chromosome 19 open reading frame 44)
- CFAP91 (cilia and flagella associated protein 91)
- GPR141 (G protein-coupled receptor 141)
- GUCY1A2 (guanylate cyclase 1 soluble subunit alpha 2)
- KLC4 (kinesin light chain 4)
- CTD-2561J22.3
- FAM227A (family with sequence similarity 227 member A)
- DBT (dihydrolipoamide branched chain transacylase E2)
- PZP (PZP alpha-2-macroglobulin like)
- CALR3 (calreticulin 3)
- KLRB1 (killer cell lectin like receptor B1)
- SLC12A2 (solute carrier family 12 member 2)
- CTD-3222D19.2
- CLECL1 (C-type lectin like 1)
- ID4 (inhibitor of DNA binding 4)
- ZNF429 (zinc finger protein 429)
- DDX18 (DEAD-box helicase 18)
- PTH2R (parathyroid hormone 2 receptor)

Gene set: Abnormal mammogram
